FADD (Homo sapiens): relations recorded in curated interaction databases

FADD interacts with ABCA1 (BioGRID/HPRD) [PMID 12235128]; ACTG1 (IntAct/BioGRID) [PMID 30561431]; ADAT2 (BIND) [PMID 15383280, 15665818]; AKR7A2 (IntAct/BioGRID) [PMID 30561431]; ANK3 (HPRD) [PMID 14694156]; ANKRD13A (BioGRID) [PMID 34839354]; ARHGDIA (BioGRID) [PMID 15659383]; ATG12 (BioGRID) [PMID 15778222]; ATG5 (BioGRID) [PMID 15778222]; BID (IntAct/BioGRID) [PMID 15659383, 25241761]; BIRC2 (HPRD) [PMID 12887920]; BIRC3 (HPRD) [PMID 12887920]; BTG1 (IntAct/BioGRID) [PMID 32296183]; CASP10 (IntAct/BioGRID/HPRD) [PMID 9045686, 9228018, 11717445, 12198154, 15069192, 15659383 and 1 more]; CASP8 (BIND/IntAct/DIP/BioGRID/HPRD) [PMID 8681376, 9228018, 9343261, 10894160, 11717445, 12107169 and 58 more]; CASP8AP2 (IntAct/BioGRID/HPRD) [PMID 10235259]; CCDC50 (IntAct/BioGRID) [PMID 30561431]; CFLAR (BIND/IntAct/DIP/BioGRID/HPRD) [PMID 9208847, 9228018, 9326610, 12220669, 14637155, 17047155 and 7 more]; CHUK (IntAct/BioGRID) [PMID 30561431]; CKMT1A (IntAct/BioGRID) [PMID 30561431]; CKMT1B (IntAct/BioGRID) [PMID 30561431]; CLIP3 (BioGRID) [PMID 22297296]; CSNK1A1 (BIND/IntAct/BioGRID/HPRD) [PMID 16061179, 30561431]; CSNK1D (IntAct/BioGRID) [PMID 30561431]; CTSD (BIND) [PMID 12220669].
FADD interacts with CUL3 (BioGRID) [PMID 23142077]; DAP3 (BioGRID/HPRD) [PMID 11376335, 11753396]; DAPK1 (IntAct/BioGRID/HPRD) [PMID 12911633, 15048887, 25241761]; DAXX (IntAct/BioGRID) [PMID 9215629, 11483955, 17360386]; DDIT4L (IntAct/BioGRID) [PMID 32296183]; DDX24 (IntAct/HPRD) [PMID 16169070]; DEDD (BioGRID/HPRD) [PMID 9774341, 11741985]; DLD (IntAct) [PMID 30561431]; DNAAF1 (IntAct/BioGRID) [PMID 30561431]; EDA2R (IntAct/HPRD) [PMID 15280356]; EDAR (BioGRID) [PMID 11035039]; EHD1 (BioGRID) [PMID 26344197]; EPB41L4B (IntAct/BioGRID) [PMID 30561431]; ERLIN2 (HPRD) [PMID 16169070]; EZR (IntAct/BioGRID) [PMID 15659383, 21183682, 25241761]; FAF1 (BioGRID/HPRD) [PMID 12702723]; FAS (BIND/IntAct/DIP/BioGRID/HPRD) [PMID 7536190, 7538907, 8967952, 9045686, 9082980, 9325248 and 30 more]; FASLG (IntAct/DIP/BioGRID/HPRD) [PMID 12753742, 12887920, 15659383, 16498403, 21803845, 24025841 and 1 more]; GOLGA7B (IntAct/BioGRID) [PMID 30561431]; HIPK3 (BioGRID/HPRD) [PMID 11034606]; HSPD1 (IntAct/BioGRID) [PMID 30021884]; IGHA1 (IntAct) [PMID 30561431]; IKBKG (IntAct/BioGRID/HPRD) [PMID 16227629, 21458669, 30561431]; IL37 (IntAct/BioGRID) [PMID 26186194, 28514442, 33961781]; IRAK1 (HPRD) [PMID 11828002].
FADD interacts with IRF7 (BioGRID) [PMID 21183682]; KHDRBS1 (BioGRID) [PMID 21620750]; KIF2C (IntAct/BioGRID) [PMID 30561431]; LILRA2 (HPRD) [PMID 12887920]; LRRCC1 (IntAct) [PMID 16169070]; LRRK2 (IntAct/BioGRID) [PMID 19176810]; MAPK1 (IntAct) [PMID 34591642]; MAPK8 (BioGRID) [PMID 15659383]; MAVS (BIND/BioGRID) [PMID 16127453]; MBD4 (IntAct/BioGRID/HPRD) [PMID 12702765]; MFN2 (IntAct) [PMID 34591642]; MKRN1 (BioGRID) [PMID 22864571]; MOB4 (IntAct/BioGRID) [PMID 16169070]; MSN (BioGRID) [PMID 15659383]; MYD88 (IntAct/BioGRID/HPRD) [PMID 10880445, 11828002, 21988832]; NACA (BioGRID/HPRD) [PMID 12684039, 24901053]; NAXE (BioGRID) [PMID 26344197]; NDNF (IntAct/BioGRID) [PMID 30561431]; NEFH (BioGRID) [PMID 26186194]; NLRC4 (BioGRID) [PMID 27974463]; NOL3 (BIND/HPRD) [PMID 15383280]; NTF4 (BioGRID) [PMID 33961781]; NUP42 (IntAct/BioGRID) [PMID 30561431]; NUTM2F (BioGRID) [PMID 32296183]; PARK7 (IntAct/BioGRID) [PMID 21785459].
FADD interacts with PEA15 (BioGRID/HPRD) [PMID 10442631, 10493725]; PIDD1 (BioGRID) [PMID 10825539, 16360037]; PIN1 (BioGRID) [PMID 23606538]; PLK1 (IntAct) [PMID 20890306]; PNKP (HPRD) [PMID 10825539]; PPIA (BioGRID) [PMID 30561431]; PRDX4 (IntAct/BioGRID) [PMID 30561431]; PREP (IntAct) [PMID 30561431]; PRKCZ (BioGRID/HPRD) [PMID 11739185]; PTPN13 (HPRD) [PMID 16498403]; RALBP1 (HPRD) [PMID 16227629]; RALGDS (BioGRID) [PMID 21525013]; RAP1A (BioGRID/HPRD) [PMID 15207703]; RHOA (IntAct/BioGRID) [PMID 15659383, 25241761]; RHOQ (IntAct/BioGRID) [PMID 30561431]; RIPK1 (IntAct/DIP/BioGRID/HPRD) [PMID 11002422, 11854271, 19060883, 19373245, 19524513, 21052097 and 27 more]; RIPK3 (IntAct/BioGRID) [PMID 19524512, 19524513, 21052097, 22864571, 26786097, 27560715 and 1 more]; RNF4 (IntAct/BioGRID) [PMID 32296183]; RNF41 (IntAct/BioGRID) [PMID 30561431]; ROBO2 (IntAct/BioGRID) [PMID 30561431]; ROR1 (IntAct) [PMID 30561431]; RYBP (BioGRID/HPRD) [PMID 11395500]; S1PR2 (IntAct/BioGRID) [PMID 30561431]; SDCBP (IntAct/BioGRID) [PMID 32296183]; SDK2 (IntAct/BioGRID) [PMID 30561431].
FADD interacts with SDS (BioGRID) [PMID 33961781]; SKP2 (BioGRID) [PMID 32313199]; SLC25A13 (HPRD) [PMID 16169070]; SLC7A11 (IntAct/BioGRID) [PMID 30561431]; SPOP (BioGRID) [PMID 21988832, 30190126]; SQSTM1 (BioGRID) [PMID 26416459]; STAT1 (HPRD) [PMID 10848577]; STUB1 (BioGRID) [PMID 29795330]; TAB1 (IntAct/BioGRID) [PMID 21900206]; TANK (IntAct/BioGRID) [PMID 30561431]; TCEA2 (IntAct/BioGRID) [PMID 32296183]; THAP12 (IntAct/BioGRID) [PMID 26186194, 28514442, 33961781]; TLR3 (BioGRID) [PMID 27810922]; TNF (BioGRID) [PMID 24980434]; TNFAIP3 (IntAct/DIP/BioGRID) [PMID 19060883, 20448643, 26437781, 30561431]; TNFRSF10A (IntAct/BioGRID/HPRD) [PMID 9430227, 10894160, 15280356, 15388581, 19427028, 21785459 and 6 more]; TNFRSF10B (IntAct/BioGRID/HPRD) [PMID 9430227, 10894160, 11940602, 15388581, 15659383, 23142077 and 7 more]; TNFRSF1A (IntAct/DIP/BioGRID/HPRD) [PMID 8565075, 9045686, 9129204, 11035039, 12887920, 15659383 and 2 more]; TNFSF10 (IntAct/DIP/BioGRID) [PMID 10894160, 12198154, 16554480, 16801533, 19427028, 19432816 and 8 more]; TNIP1 (IntAct/BioGRID) [PMID 30561431]; TPPP (IntAct/BioGRID) [PMID 28514442]; TRADD (BIND/IntAct/DIP/BioGRID/HPRD) [PMID 8565075, 11112409, 12107169, 12796506, 12887920, 12911633 and 9 more]; TRAF2 (BioGRID/HPRD) [PMID 12887920, 16227629, 23142077, 35831314]; TRIM21 (BioGRID) [PMID 21183682]; TRIM67 (BioGRID) [PMID 36215168].
FADD interacts with UBC (IntAct) [PMID 19060883]; UBE2I (BioGRID) [PMID 32296183]; ULK3 (IntAct/BioGRID) [PMID 30561431]; XPO5 (IntAct/HPRD) [PMID 12702765]; YES1 (DIP) [PMID 21713032]; ZCCHC12 (IntAct/BioGRID) [PMID 32296183]; ZMYM5 (IntAct/BioGRID) [PMID 32296183]; ZRANB1 (BioGRID) [PMID 35944360].
FADD is in a complex with AK2 (CORUM) [PMID 17952061]; BCL10 (CORUM) [PMID 15746428]; CASP10 (CORUM) [PMID 11717445, 17952061, 27799292]; CASP8 (IntAct/CORUM) [PMID 9501089, 11717445, 14681455, 15383280, 15746428, 18635548 and 4 more]; CFLAR (CORUM) [PMID 18635548]; DNM1L (CORUM) [PMID 27799292]; FAS (CORUM) [PMID 9501089, 11717445, 15383280, 16200196, 18635548]; LRRK2 (CORUM) [PMID 19176810]; MALT1 (CORUM) [PMID 15746428]; RIPK1 (IntAct/CORUM) [PMID 14681455, 20038679, 22274400]; TRADD (CORUM) [PMID 12796506, 16537970]; TRAF2 (CORUM) [PMID 12796506].